# IFNG-AS1 (IFNG regulatory antisense RNA 1)

Organism: Homo sapiens
Source: LncTarD

Negatively regulated targets (2):
- HLA-DRB1 (major histocompatibility complex, class II, DR beta 1): Myasthenia gravis, immune response(-); PMID 28822831
- miR-627-3p: Colon adenocarcinoma, sponge, cancer progression(+); PMID 34872454

Targets, other relation (1):
- ESRP2 (epithelial splicing regulatory protein 2): Pituitary adenoma, interact with protein, oncogenic role(+); PMID 30322807
